Organism: Homo sapiens
Source: ChEA3 tissue library, cervix
Content: genes co-expressed with the factor in samples of this tissue

Co-expressed genes (300):
KLHL24 WDR48 HECA AZI2 TMEM119 SERINC1 ATG14 DNAJB9 NUCB2 CYP27A1 TBC1D15 KLHL7 BNIP3L MAN1A1 KDM7A CREBRF AP1S2 MDFIC UBL3 SNX9 SLC7A14 RP3-403A15.5 CPQ SLU7 BLTP3B
TCEAL9 SWT1 DYNLT3 CSGALNACT2 UBE2D1 PCMTD1 UFM1 ABCA6 ATP6V1C1 DRAM1 MLPH CMTM6 SESTD1 SECISBP2L SPAG9 PTGER2 SLC40A1 IFNAR1 ARID5B ZFYVE16 EMILIN2 VPS41 PJA2 SMPDL3A RB1CC1
SPART YPEL5 TP53BP2 SYT11 TMOD1 RAB5A RORB GPR137B CYBRD1 SARAF LGALS3 CEMIP SATB1 ITM2B FABP3 OLFML2B PCDHGA9 RHOQ VCAN PAM CCNG2 MAP3K5 MAF C1S GPNMB
ZFAND6 PRRX1 DCN SLC2A10 CCDC149 C14orf132 FAM20A STON1 VAT1L TBC1D3E WNT2 SAMTOR MAGEH1 MITF PLXDC2 TCEAL7 ANGPTL2 RNF11 COL24A1 MMP2 HOXD13 GPC6 ERBIN HOXD12 ADD3
PDGFRA SELENOP RP11-798K23.5 LRRN4CL PHF11 SOX6 C8orf48 RP11-703I16.3 RASSF3 ARLN RAB8B PCDHA6 SCPEP1 CXCL12 FAM162B OSGIN2 SERPINF1 HEPH ARHGAP12 KCND2 EEA1 KCNK2 TCF4 PCDHA3 S1PR3
WT1 ARID4B SPHKAP CTSK ZSCAN26 SMIM14 PAMR1 BEX4 CTSO GTF2IP4 PWWP3B COL1A2 PROS1 PCDHB3 CDO1 CNRIP1 LUM PCDHA7 PTGDR BRINP1 TAX1BP1 LOC100421166 GNG8 CPXM1 SC5D
FKBP7 MAP1A WIPI1 OLFML3 BACH1 C1R SNAP91 MASP1 FGF7 COL14A1 ABCA8 ZC2HC1A SNX30 PDPN PCDHGB7 DOK5 HSD11B1 ARHGAP24 ZEB1 ANPEP ARL8B TRIM36 HOXA13 SPON2 ATP6V1B2
PCDHGA12 MYLIP POMC WASHC2C EPS8 RRAGC TMEM35A ACOX2 ARFGAP3 MFSD1 RFX8 RGL1 DYNC1I2 CAB39L UBE2D3P3 PLAAT5 LRCH2 DIXDC1 RNF144A NLGN1 AC026369.1 KMT2E NR1D2 HGF FAP
BTG1 CNTNAP3P1 PCDHGB4 USP16 WDR47 CERT1 TMOD2 GADD45G NUDT10 WBP1L NSMAF COLEC12 CCDC178 RBMXP4 EDA2R METTL24 ENPP2 LL0XNC01-240C2.1 PLXNC1 TCEAL2 LNPK PXK H2BW2 RP13-565O16.2 NIPAL2
RXFP1 EMILIN1 GPX8 ZNF454 TMEM200A PTGIS NBR1 RUFY3 JAK2 TEK SLC17A5 TMEM150C ERLEC1 NDN PLPP4 PGM5P4 CD248 SYF2 SUSD1 CCDC71L RCBTB2 MTCL3 COL6A3 MXRA8 JAM2
RSPO1 XPNPEP2 PRKAR1A AKAP19 OSBPL8 PTGFR ATP5PBP5 CAPN6 PLCL1 MICOS10-NBL1 SERPING1 ARL6IP5 RHOU ADAM33 ARMCX1 PURG UBA3 BCL2L10 PELI2 MGP CDK14 FBXO33 TPST1 TMEM132D CLDN23
FNIP2 DPP4 AMPH LEPROT ANKRD28 ACSS3 RND3 MRAS CTHRC1 PCDHA2 RP5-981L23.2 HFM1 PCDHB5 HSPB6 GNA14 KRCC1 GSPT2 HNMT PDGFD OAT PCDHGA3 TGFB2 KAT2B TFAP2D RAB23

Transcription factor: HBP1 (HMG-box transcription factor 1)
